# Lymphoma hodgkin

Organism: Homo sapiens
Source: miEAA, MNDR precursor

microRNAs (15):
hsa-mir-9-3, hsa-mir-9-2, hsa-mir-106a, hsa-mir-17, hsa-mir-1973, hsa-mir-182, hsa-mir-494, hsa-mir-21, hsa-let-7a-3, hsa-mir-205, hsa-let-7a-2, hsa-mir-183, hsa-mir-96, hsa-mir-106b, hsa-mir-9-1
